# molecular adaptor activity

Organism: Gallus gallus
Source: Gene Ontology annotations
Aspect: molecular function
Further genes annotated only to more specific terms: 657
Evidence codes: IBA biological aspect of ancestor; IEA electronic annotation; ISS sequence or structural similarity

The binding activity of a molecule that brings together two or more molecules through a selective, non-covalent, often stoichiometric interaction, permitting those molecules to function in a coordinated way.

Genes annotated directly (6):
- AKAP9 (A-kinase anchoring protein 9): enables, IEA; IBA
- CAPN3 (calpain 3): enables, IEA; ISS
- ECPAS (Ecm29 proteasome adaptor and scaffold): enables, IEA; IBA
- LAMTOR1 (late endosomal/lysosomal adaptor, MAPK and MTOR activator 1): contributes to, IBA; IEA
- LAMTOR3 (late endosomal/lysosomal adaptor, MAPK and MTOR activator 3): contributes to, IBA; IEA; ISS
- PSEN1 (presenilin 1): enables, IEA; ISS

Genes annotated directly: enables, IBA (47):
AKAP5, ANAPC1, APBB2, ARRDC2, ARRDC3, AXIN2, CACYBP, CRISPLD1, DEUP1, DLGAP1, DLGAP2, DLGAP3, DLGAP4, DMD, DRAXIN, DRP2, DTNA, DYTN, FIS1, GLIPR1, GLIPR1L, GLIPR1L1, IFI27L2, LOC428667, MLPH,
MYRIP, PAXX, PCLAF, PCM1, PDE4DIP, PI15, PI16, R3HDML, RB1CC1, REV1, SEPTIN12, SEPTIN14, SEPTIN2, SEPTIN2L, SEPTIN3, SEPTIN4, SEPTIN6, SEPTIN7, SEPTIN9, SGTB, STRA6, UTRN

Genes annotated directly: enables, IEA (54):
A0A8V0XYT6, AFAP1, AKAP13, ALDOB, AR, BCL2, BECN1, CHCHD3, COLQ, DLG1, DZIP1, EEF1A1, EGFLAM, FEM1A, GCN1, GIGYF2, IPPK, IRAK2, ISCU, ITSN1, JAG1, LAMTOR2, LOC107049895, LOX, MAPKAP1,
MPP7, MTMR3, MTMR4, MYD88, NUBP1, OFD1, OTUD4, PCNT, PKP2, RAB11FIP3, RRAGC, RRAGD, SARS1, SASH1, SAV1, SLC9A3R1, SLC9A3R2, TAB1, TAB2, TAB3, TANK, TBC1D31, TELO2, TIRAP, TOLLIP,
TPX2, TRADD, TRIM14, ZMYND10

Genes annotated directly: enables, IBA; IEA (16):
- WWC2 (WW and C2 domain containing 2)
- CEP63 (centrosomal protein 63)
- APBB1 (amyloid beta precursor protein binding family B member 1)
- WWC1 (WW and C2 domain containing 1)
- NELFA (negative elongation factor complex member A)
- DISC1 (disrupted in schizophrenia 1)
- CAV2 (caveolin 2)
- BLOC1S6 (biogenesis of lysosomal organelles complex 1 subunit 6)
- TRAF3IP3 (TRAF3 interacting protein 3)
- AXIN1 (axin 1)
- CAV1 (caveolin 1)
- CNOT1 (CCR4-NOT transcription complex subunit 1)
- WWC3 (WWC family member 3)
- CAV3 (caveolin 3)
- LOC107051449 (beta-arrestin-1)
- PSMG2 (proteasome assembly chaperone 2)

Genes annotated directly: contributes to, IEA (4):
VPS33A, VPS16, VPS41, VPS18

Identifier: GO:0060090
Synonyms: binding, bridging
Parent terms: is a molecular_function
Child terms with annotated genes: triplet codon-amino acid adaptor activity (10); protein-macromolecule adaptor activity (663); DNA-DNA tethering activity (5); membrane-membrane adaptor activity (10)
